Organism: Homo sapiens
Source: ChEA3 tissue library, cervix
Content: genes co-expressed with the factor in samples of this tissue

Co-expressed genes (300):
TP53TG3GP, RP11-432M8.17, MRPS36P5, SUMO1P1, CYP1D1P, RP11-536C10.17, HCRTR2, TINAG, NMS, SP3P, C2orf69P1, KIF1A, CLUHP4, HMX1, KISS1R, DEFB134, SEMA3D, MAGEA4, MKNK2P1, PARP1P2, CCDC63, NF1P8, RP11-191H23.1, MMRN1, ZNF705G,
TUBB2B, KLHDC8A, DCDC2, GATA4, DSCR4, TMEM183AP1, CACNG7, AC133551.1, RP11-510P12.1, RGS4, MYOZ2, PALM3, GRID2, TP53TG3F, SYT3, SEMA3E, TP53TG3C, AC243734.1, RP11-364B14.3, CUX2, CDRT15P10, RP5-1033K19.2, SOX2, PPP1R1A, RP11-536C10.20,
NALF2, KIF5A, SNCB, TMEM179, GABRD, RNASEH1P1, MED15P8, TUBB4A, OTOL1, AC092013.1, RAB39B, NF1P10, PIANP, GLDC, LY6H, SOCS5P5, SLC8A2, CCDC140, CARD18, ADAM2, CAMKV, KAAG1, TBC1D3P1, SCG2, ERHP2,
TRIML1, RP11-129H15.1, HSPA1B, GNAT3, KIF5C, BEND4, ZSCAN1, RP11-257I8.1, GS1-600G8.4, NR5A2, CA8, NLRP4, TRIM48, PPM1E, CTNNA3, MLLT10P2, RP5-961K14.1, IGLON5, LIN28B, SYN1, RP11-436H11.1, MAGEA10, PAX2, KCNH2, RNF128,
TOX, RP11-47A17.2, SOX8, RP11-404K5.1, PRRT4, ZNF280A, OLIG2, REG3G, OR8A1, SPMIP2, TMEM88, RP11-261B23.1, PAX3, HMGB3P18, PRR36, RARRES2P6, CDH18, USP44, ADAM18, TRIM49D2, MEIOB, HTR6, CACNA2D2, SPRY1, NF1P7,
RP11-746M1.2, XXBAC-BPG32J3.22, EFNB3, ATXN3L, RP11-15H7.2, SLC32A1, SCAMP5, ADGRG6, SOSTDC1, MAGEA5P, TATDN2P3, IGHV2OR16-5, DASS-161H22.6, ENTREP2, CBLN1, CTD-2319I12.9, HBQ1, FGFR3P5, DPP3P2, ERBB4, GJA3, KCNQ2, PCSK1N, SRXN1, MAB21L2,
TP53TG3B, PDE4DIPP1, GTSF1, OLFM3, RP11-609L23.2, KB-1582A10.2, KRTAP5-6, PRAMEF12, MRPL9P1, CLUHP5, DNAJA1P5, CADM2, ACTL6B, LRRC3B, HOXD1, ZNF705CP, AC009477.7, DNAJB1, RP1-186E20.1, REEP2, PNMA8A, RP11-178C3.8, NKAIN1, OR8Q1P, NCOR1P3,
ISYNA1, PANX3, LINGO1, MAGEA2, RP11-554D14.2, PHF21B, ZNF705D, DPYSL5, RNASEH1P2, RP11-432M8.12, FOXG1, AF146191.6, MAGEC1, CES5AP1, DUX4L19, DRD5P2, ELOCP18, ZNF849P, CCT7P2, COL26A1, ARL4A, VAX1, CFAP77, FBLL1, RP11-554D14.4,
AC136612.1, PM20D1, AC104073.1, GAGE10, RPL5P20, RSPH14, AC004159.1, OTX2, RPE65, HSP90AA1, CRMP1, PDZD4, NKX2-5, NMBR, SCGB3A2, CEND1, RAPGEF2, ADGRB1, C2orf72, NKAIN1P1, NEBL, AC060834.2, CASP1P1, CYLC1, RP11-277E18.2,
RP11-536C10.9, NPPC, RFPL4B, DLGAP3, ABCB10P4, RP1-321E8.5, UQCRFS1P3, PRAMEF34P, KIRREL2, OR8A2P, MYOD1, CDH19, APBB2, SLC25A5P7, RP11-165D20.1, CCDC92B, CNN2, RP11-763B22.7, NR2E1, RXFP2, LRRC53, CT476828.21, CT476828.5, TRIM49D1, HSPA1A,
RAB6B, NDUFB11P1, CHRNA4, CH17-13I23.1, CH507-236L23.2, CH507-338C24.2, RPL23AP80, GPC4, GNAQP1, TRIM49B, UGT3A2, RP11-673C5.1, ATP1A3, LUZP4P1, MGAT3, LA16C-60G3.6, DIRAS1, SLC7A3, UBC, HSPA8, CITED1, ACTG1P22, MLIP, MMD2, RP11-1134I14.4,
CCDC106, GP1BB, UCHL1, PHLPP1, NLRP2, FZD8, DRD5, PALD1, RP11-81H14.4, DDX11L16, VAX2, TTBK1, BTG4, LDHBP3, SKIDA1, DYTN, ERICH5, OR2H2, DLGAP1, HHIP, CCKBR, GPC3, MED12L, POM121L2, FOXO1B

Transcription factor: TGIF2LX (TGFB induced factor homeobox 2 like X-linked)
